MPT_DECREASED_TUMOR_CELL_PROLIFERATION
Mus musculus, MSigDB 2026.2.Mm, tumour phenotype ontology

reduction in the ability of a tumor or neoplasm cell population to undergo expansion by cell division

Exact source: MP:0014756

Members (5):
Itgb3bp, Ar, Apc, Arl6ip5, Cav2
